# positive regulation of RNA splicing

Organism: Rattus norvegicus
Source: Gene Ontology annotations
Aspect: biological process
Evidence codes: IBA biological aspect of ancestor; IEA electronic annotation; IMP mutant phenotype; ISO sequence orthology; ISS sequence or structural similarity

Any process that activates or increases the frequency, rate or extent of RNA splicing.

Genes annotated directly (9):
- Dyrk1a (dual specificity tyrosine phosphorylation regulated kinase 1A): involved in, IMP (has input UniProtKB:F1LST4; occurs in cerebral cortex ventricular layer; happens during infant stage) PMID:28377597; IBA; ISO
- Habp4 (hyaluronan binding protein 4): involved in, ISS; IBA; IEA; ISO
- Hnrnpk (heterogeneous nuclear ribonucleoprotein K): involved in, IMP PMID:22684629
- Khdrbs3 (KH RNA binding domain containing, signal transduction associated 3): involved in, IMP PMID:11118435
- Pik3r1 (phosphoinositide-3-kinase regulatory subunit 1): involved in, ISS; ISO
- Rbm22 (RNA binding motif protein 22): involved in, ISS; IEA; ISO
- Smn1 (survival of motor neuron 1, telomeric): acts upstream of or within, ISO
- Srsf1 (serine and arginine rich splicing factor 1): involved in, IMP PMID:16308321; ISO
- Srsf5 (serine and arginine rich splicing factor 5): involved in, IMP PMID:9199345

Genes annotated directly: involved in, ISO (5):
- Hnrnpll (heterogeneous nuclear ribonucleoprotein L-like)
- Hspa1a (heat shock protein family A (Hsp70) member 1A)
- Hspa1b (heat shock protein family A (Hsp70) member 1B)
- Polr2a (RNA polymerase II subunit A)
- Zpr1 (ZPR1 zinc finger)

Genes annotated directly: involved in, IEA; ISO (6):
- Ern1 (endoplasmic reticulum to nucleus signaling 1)
- U2af2 (U2 small nuclear RNA auxiliary factor 2)
- Rbm20 (RNA binding motif protein 20)
- Slc38a2 (solute carrier family 38, member 2)
- Setx (senataxin)
- Fam120a (family with sequence similarity 120 member A)

Further genes annotated to more specific terms (24):
Celf3, Celf4, Dazap1, Eif1, Eif4a3, Exosc10, Hmx2, Hspa8, Lmntd2, Ncbp1, Nup98, Obi1, Prdx6, Prpf19, Rbmxl1, Rps6kb1, Slc39a5, Snrnp70, Snw1, Thrap3, Tra2a, Tra2b, Upf1, Zfp64

Identifier: GO:0033120
Parent terms: is a positive regulation of gene expression; is a regulation of RNA splicing
Regulates: positively regulates RNA splicing
Child terms with annotated genes: positive regulation of mRNA splicing, via spliceosome (24)
